Transcription factor: STAT2 (signal transducer and activator of transcription 2)
Species: Homo sapiens
Database: ChEA3 tissue library, brain
Content: genes co-expressed with the factor in samples of this tissue

Co-expressed genes (300):
RNF213, SAMD9L, PARP14, STOM, IFI44L, UBA7, C1S, DTX3L, APOL6, TRIM22, TAP1, NLRC5, MX1, IFIH1, ABCC5, RSAD2, IFIT3, SAMD9, IFIT2, IRF9, IFIT1, PARP10, OAS3, HERC6, BST2,
STAT1, XAF1, ZSWIM8, LTBP3, TAPBP, PHLDB1, TMEM176A, LGALS3BP, CIRSR, OGT, MAN2C1, CXCL10, SHFL, TAP2, C4A, IFI6, CD164, SCARB2, ADAMTS16, HLA-A, LAMB2, C1R, HERC2P2, OAS2, GBP1,
ITGAV, ACADVL, MTCYBP29, ARHGEF1, TUBGCP6, AHSA2P, GJA1, MYORG, ITPRID2, SPEG, WSB1, TSPYL1, ATP10B, B2M, DDX17, ADAR, IFI44, DENND5A, FKBP9, HCG4P5, ARAP1, OAS1, SZT2, EIF2AK2, TEP1,
CALCOCO1, AP1G2, CFI, ASPA, SAMHD1, CTNND1, TIMP2, VCAM1, ITGA7, NPIPA1, SAMD4A, LENG8, NRBP2, HLA-E, EXOC7, TPCN1, DCAF8, UBE2H, FMNL2, SCART1, RBM6, PCDHGC3, CFB, EFEMP2, HEG1,
FRYL, HLA-C, LAMP2, PLEC, COL16A1, PSAP, ADH4, HELZ2, EZH1, PLXNB1, WBP4, CFLAR, SLC38A2, GLG1, POGZ, NUMA1, ADD3, RSRP1, ARFGAP1, TMTC2, SEPTIN7, PKD1P1, SORT1, WASH5P, LAMA4,
GIGYF1, DOCK5, MCFD2, RP11-958N24.1, SYNM, ADAM9, SUMF2, LUC7L3, BDP1, GSTM2, DDX60L, SYNJ2, PCMTD2, ZCCHC24, LRP1, IL6ST, TRIM25, SLC44A1, PKD1P6, TPP1, PBXIP1, DNAJC10, APLP2, INTS3, IFI16,
RP11-206L10.2, CAPS2, GPC1, MICALL2, PLXNB3, PLAAT4, CMPK2, TNKS2, CPD, TCAF2, ZFYVE26, PARP9, ZC3H11D, CLU, CTTN, SUN1, RANP2, MT-CO2, DYNC1LI2, PILRB, WNK1, CLN5, TNFAIP2, IRS2, SLC27A1,
MLLT6, ANKIB1, RB1CC1, MAN1B1, MRC2, EEF2K, BACE1, SMIM14, MLC1, TMEM63A, TNS1, FAR1, ADAM33, NFIX, SEC22B, OGFR, LANCL1, CHPF, CTNNB1, CC2D1A, SELENON, PTPRG, MON2, ITGB4, RAB27A,
LRP4, EPSTI1, ARHGEF2, LAMB1, NIPAL3, KLK13, NACC2, SHISA9, POMGNT1, ISG15, TMED7, ATP10A, CLDND1, HERC5, MT-CO1, ITPKB, MYO15B, ANKZF1, CPT1A, CUL9, FNIP1, MAN2B2, GABRQ, ARHGAP31, CFAP69,
MACF1, IDUA, SMG1, PPIP5K1, RFTN1, PRKCA, ABCC9, KCNE4, KCTD12, PCMTD1, MAN2A2, MAN2A1, RUSF1, SEMA6A, HLA-B, SGSM2, ATP1B2, COL11A1, LRATD1, CD74, SPAG9, TFEB, ARHGAP1, DDX60, DIP2B,
IBTK, SLC12A4, FSTL1, UGT8, SH3BP2, PDGFRB, TPH2, RP11-1212A22.1, TYK2, PNISR, SESN3, KMT2E, ANKRD28, KYNU, ATP2B4, PTPRM, EIF4E, SERPINB6, ST8SIA5, DTNA, ZNF540, LAPTM4A, L3MBTL1, ATG2A, TNS2,
BTN3A3, ZNFX1, PARP12, APOL4, ACOT11, SGK1, SYNE3, DGKA, ZSCAN30, MOV10, TECRL, GOLGA3, GCNT1, MORC4, PLD1, SLFN5, ANKRD40, NR2C2, OGA, SLC11A2, POTEC, ANKRD10, SH3BP5, ABCA8, HTN1
